GO term: sodium-dependent phosphate transport
Species: Rattus norvegicus
Database: Gene Ontology annotations
Description: The directed movement of phosphate into, out of or within a cell, or between cells, by means of some agent such as a transporter or pore, by a mechanism dependent upon sodium ions.
Identifier: GO:0044341
Parent terms: is a phosphate ion transport
Aspect: biological process
Evidence codes: IBA biological aspect of ancestor; IC inferred by curator; IDA direct assay; IEA electronic annotation; IEP expression pattern; IMP mutant phenotype; ISO sequence orthology; ISS sequence or structural similarity

Genes annotated directly (8):
- Slc17a1 (solute carrier family 17 member 1): involved in, ISS; IBA; ISO
- Slc17a4 (solute carrier family 17, member 4): involved in, IBA; IEA; ISO
- Slc17a6 (solute carrier family 17 member 6): involved in, IDA PMID:17046815; IDA PMID:29642010; ISO
- Slc17a7 (solute carrier family 17 member 7): involved in, IDA PMID:29642010; IC PMID:33440152; ISO
- Slc17a8 (solute carrier family 17 member 8): involved in, ISS
- Slc34a1 (solute carrier family 34 member 1): involved in, IEP PMID:17310099; IEA; IBA
- Slc34a2 (solute carrier family 34 member 2): involved in, IMP PMID:18586044; IEA; IBA
- Slc34a3 (solute carrier family 34 member 3): involved in, IMP PMID:18586044; IEA; IBA
